regulation of leukocyte mediated cytotoxicity (GO:0001910)
Homo sapiens, miEAA, GO Annotations indirect mature

microRNAs (34):
hsa-miR-324-3p hsa-miR-2467-5p hsa-miR-329-3p hsa-miR-146a-5p hsa-miR-3188 hsa-miR-31-5p hsa-miR-3975 hsa-miR-4789-3p hsa-miR-296-3p hsa-miR-222-3p hsa-miR-21-5p hsa-miR-466 hsa-miR-335-5p hsa-miR-17-5p hsa-miR-6884-5p hsa-miR-221-3p hsa-miR-4643 hsa-miR-3186-3p hsa-miR-98-5p hsa-miR-92a-3p hsa-miR-1255a hsa-miR-3941 hsa-miR-93-5p hsa-miR-603 hsa-miR-362-3p
hsa-miR-141-5p hsa-miR-32-5p hsa-miR-1255b-5p hsa-miR-17-3p hsa-miR-1256 hsa-miR-8485 hsa-miR-92b-3p hsa-miR-485-5p hsa-miR-155-5p
